Disease: Combined Hepatocellular Carcinoma and Cholangiocarcinoma
Species: Homo sapiens
Database: DisGeNET, all sources
UMLS: C0221287
Class: Neoplastic Process

Score below 0.1, mostly text-mined (11):
CTNNB1 CD44 KRT19 RPS27A SPP1 TP53 VEGFA ARID1A PROM1 ALPK2 LOC110806263
